structural constituent of vitelline membrane
Drosophila melanogaster, Gene Ontology annotations

The action of a molecule that contributes to the structural integrity of the vitelline membrane of an egg. An example of this is found in Drosophila melanogaster.

Identifier: GO:0008316
Parent terms: is a structural molecule activity
Aspect: molecular function
Evidence codes: IMP mutant phenotype; ISM sequence model

Genes annotated directly (3):
- Vm26Ac (Vitelline membrane 26Aac): enables, ISM PMID:16637280
- Vm32E (Vitelline membrane 32E): enables, IMP PMID:2495206
- Vml (Vitelline membrane-like): enables, ISM PMID:16637280
